Organism: Homo sapiens
Source: Probes & Drugs

Targets (4):
- CYP1A1 (cytochrome P450 family 1 subfamily A member 1): biochemical pActivity 7.24
- CYP1A2 (cytochrome P450 family 1 subfamily A member 2): biochemical pActivity 5.97
- CYP1B1 (cytochrome P450 family 1 subfamily B member 1): biochemical pActivity 6.18
- NFE2L2 (NFE2 like bZIP transcription factor 2): cellular pActivity 5.34

Compound: PD082131
